Organism: Caenorhabditis elegans
Source: WormEnrichr
Each entry lists interaction partners of the named gene.

## F37C12.1
Genes: egl-15, let-23, daf-2, clk-2, bar-1, let-756, lin-35

## mpk-1
Genes: glp-1, let-23, bar-1, sma-6, lin-35, let-60

## sex-1
Genes: bar-1, lin-35, lin-12, lin-25, sel-12, mig-2

## egl-18
Genes: bar-1, vab-1, let-756, sma-6, lin-35, lin-25, let-60, sel-12

## ham-3
Genes: ark-1, pry-1, vab-1, eor-1, lin-35, sel-12

## arf-3
Genes: ark-1, bar-1, ksr-1, lin-35, sel-12, sur-2

## sel-9
Genes: glp-1, let-23, sos-1, sem-5, let-756, lin-35, let-60

## ceh-18
Genes: let-23, dhc-1, pry-1, eor-1, lin-35, lit-1, spn-4

## cam-1
Genes: cwn-2, lin-17, lin-3, egl-20, lin-18, cwn-1, lin-12

## mog-4
Genes: egl-15, let-23, sos-1, daf-2, bar-1, sem-5, let-756, let-60

## pnk-1
Genes: egl-15, sos-1, daf-2, bar-1, let-756, let-60

## ccdc-55
Genes: egl-15, let-23, daf-2, clk-2, bar-1, let-756

## mdf-1
Genes: glp-1, bar-1, sem-5, let-756, sma-6, let-60

## vps-32.1
Genes: egl-15, glp-1, daf-2, bar-1, let-756, sma-6, let-60

## icd-1
Genes: egl-15, let-23, daf-2, clk-2, bar-1, sem-5, sma-6, let-60

## mog-5
Genes: egl-15, sos-1, daf-2, bar-1, sem-5, let-756, sma-6, let-60

## ksr-1
Genes: par-5, ark-1, mys-1, daf-2, bar-1, fbf-2, arf-5, let-60

## pax-3
Genes: egl-15, let-23, sos-1, bar-1, sem-5, let-756, sma-6

## lrp-1
Genes: egl-15, daf-2, bar-1, sem-5, let-756, sma-6, let-60

## spd-2
Genes: daf-2, clk-2, bar-1, sem-5, let-756, sma-6

## sur-2
Genes: let-23, arf-5, dpy-22, pbrm-1, let-60, efn-3, dve-1, trr-1

## pos-1
Genes: egl-15, glp-1, bar-1, sem-5, sma-6, mes-6, mes-4, mes-3

## mex-3
Genes: egl-15, sos-1, daf-2, sem-5, let-756, let-60

## emb-30
Genes: glp-1, let-23, daf-2, clk-2, sem-5, let-756

## ins-17
Genes: egl-15, let-23, daf-2, clk-2, bar-1, let-756

## mei-2
Genes: egl-15, glp-1, let-23, daf-2, bar-1, sem-5, let-756, let-60

## par-2
Genes: egl-15, bar-1, let-756, sma-6, gfl-1, mes-6, mes-4, mes-3

## cdc-25.1
Genes: egl-15, glp-1, daf-2, sem-5, let-756, sma-6, let-60

## epi-1
Genes: egl-15, glp-1, let-23, daf-2, bar-1, sem-5, sma-6, let-60

## smo-1
Genes: egl-15, daf-2, bar-1, sem-5, let-756, let-60

## M01F1.3
Genes: egl-15, dhc-1, daf-2, clk-2, bar-1, let-756, lit-1

## pdcd-2
Genes: egl-15, let-23, daf-2, clk-2, pry-1, let-756

## emb-5
Genes: glp-1, daf-2, bar-1, sem-5, let-756, sma-6, let-60

## rme-2
Genes: egl-15, glp-1, let-23, bar-1, sem-5, let-756, sma-6, let-60

## gld-1
Genes: glp-1, let-23, daf-2, clk-2, bar-1, let-756, sma-6, let-60

## vps-24
Genes: egl-15, glp-1, clk-2, let-756, sma-6, let-60

## mex-5
Genes: egl-15, let-23, sos-1, bar-1, sem-5, let-756, sma-6, let-60

## vps-4
Genes: daf-2, clk-2, bar-1, let-756, sma-6, let-60

## lin-7
Genes: glp-1, let-23, bar-1, let-756, sma-6, let-60

## vps-20
Genes: egl-15, daf-2, bar-1, sem-5, let-756, sma-6, let-60


Collection: Gene Interaction Hubs BioGRID 2018
